Organism: Homo sapiens
Source: Enrichr library Orphanet Augmented 2021
Set type: genes associated with a disease
Resource: http://www.orphadata.org/

Genes (101):
DDIAS, DBF4, ZCCHC10, TMEM60, HMGB2, SF3B6, YEATS4, ACTL6A, SNRPB2, USP1, PHF5A, PRIM1, CKS2, PACC1, PSMA1, CHAC2, PDCL, TXNDC9, CENPQ, VBP1, DCK, SNRNP40, COPS3, SAAL1, MAPRE1,
NEDD1, MAD2L1, MED30, LYPLA1, MTFR2, CENPH, ASF1B, LSM6, EXOSC8, BORA, MTHFD2, DGUOK, TMX1, RNF2, UTP18, CDCA4, RAMAC, TGDS, EZH2, DIMT1, HAUS1, VRK1, POLE3, USP39, TXNDC12,
RFC2, NXT2, TPRKB, MASTL, CBFB, POLR2G, SRSF3, RPIA, SNRPG, NIP7, PMAIP1, GPN3, C4orf46, PCNA, DCLRE1B, THAP1, COMMD8, ASF1A, MGME1, NXT1, SS18L2, LYAR, PCGF6, RHNO1, CAPZA1,
RMI1, CLP1, MIS18A, HAT1, SLBP, ARL6IP6, LBR, FBXO5, DUSP12, MZT1, H2AZ1, METTL4, MAGOHB, RPA2, OIP5, RECQL, RNF138, SFT2D1, CENPU, NUP37, ERI1, ZWILCH, KATNA1, SFR1, LRR1,
CENPK

Gene list: Cutis marmorata telangiectatica congenita ORPHA:1556
